# PMC3825669 F6

Organism: Homo sapiens
Source: Enrichr library PFOCR Pathways 2023
Set type: genes read from a pathway figure of a published paper
Resource: https://pfocr.wikipathways.org/

Genes (9):
ELF4, GRB2, PAIP2, IRS1, EIF4E, RPS6, ELF2, ELF3, PAIP1

Study: PMC3825669
